Organism: Mus musculus
Source: UniBind robust binding sites (part 5 of 5)
Method: ChIP-seq peaks with a well-placed motif match, within 1000 bases of a transcription start site; from most of the collection's experiments

Genes with a site, most supported first, continued:
Gm32312, Mb21d2, Gm32679, Gm26569, Gm1968, 9030404E10Rik, Gm49645, Gp5, Fam43a, ENSMUSG00000116570, Gm49757, Gm49756, ENSMUSG00000116946, Ppp1r2, Gm46560, Dlg1, Ubxn7, Slc51a, Fyttd1, Lmln, Muc13, Gm15657, Itgb5, Kalrn, Fam162a,
Mix23, Csta2, Gm49662, Ildr1, Fbxo40, Ndufb4, Gpr156, Igsf11, Gm49734, Sidt1, Cd200r3, Trat1, Ift57, 4930542D17Rik, Nfkbiz, Gm8900, ENSMUSG00000116999, Tmem45a, Gm15839, Cmss1, Dcbld2, ENSMUSG00000086827, Gm20942, Ftdc2, Or5k8,
Or5ac20, Gm25986, Pros1, Chmp2b, Nrip1, E330011O21Rik, Btg3, Gm49226, Adamts1, Gm38477, Bach1, Tiam1, ENSMUSG00000116582, Eva1c, Gm49727, Olig1, Ifngr2, Dnajc28, Mrps6, Slc5a3, Gm49711, 1700029J03Rik, Cbr1, Cbr3, Dop1b,
Gm48978, Dyrk1a, ENSMUSG00000085329, Get1, Sh3bgr, ENSMUSG00000117324, Gm49681, Fam3b, Tiam2, Gm41517, ENSMUSG00000116691, Serac1, Gtf2h5, Dynlt1f, Gpr31a, Gm6553, Gm24794, Map3k4, 4732491K20Rik, Slc22a3, Igf2r, ENSMUSG00000089525, Sod2, Gm24867, Ermard,
Dynlt2a1, Dynlt2a2, Gm5165, Gm6712, Vmn2r106, 6330415G19Rik, Gm7912, Bicdl2, Paqr4, Srrm2, Tbc1d24, ENSMUSG00000085185, Ntn3, Mir6965, Abca17, Nherf2, Noxo1, Gfer, Tbl3, Nme3, Jpt2, Tmem204, Telo2, Clcn7, Chtf18,
Rpusd1, Gm50013, Neurl1b, Gm50269, Gm50274, Ip6k3, Nudt3, Gm49741, Bltp3a, Gm49801, Fkbp5, Mapk14, Brpf3, Gm49864, Srsf3, Gm16196, ENSMUSG00000117007, Gm26885, Tbc1d22b, Tmem217, Tmem217b, Gm28052, Cmtr1, Ccdc167, ENSMUSG00000117434,
Mdga1, Gm50019, Btbd9, Gm50240, Dnah8, Umodl1, Ubash3a, Rsph1, ENSMUSG00000013562, ENSMUSG00000093323, Gm50455, Cbs, U2af1, Sik1, Hsf2bp, Rrp1b, Akap8, Zfp811, Gm26693, Zfp952, Cd320, Zbtb22, H2-K2, H2-K1, Ring1,
Mir219a-1, Gm26940, Mir219c, Tap1, Psmb9, Psmb8, H2-Eb1, ENSMUSG00000092415, H2-Eb2, Btnl1, ENSMUSG00000083522, Rnf5, Clic1, ENSMUSG00000096022, Ly6g6e, Prrc2a, Gm17705, Lta, H2-Q4, ENSMUSG00000079505, Nrm, H2-T23, ENSMUSG00000092374, ENSMUSG00000092457, Gm20545,
ENSMUSG00000092317, Polr1has, Polr1h, ENSMUSG00000118642, Crisp3, Crisp1, 9130008F23Rik, ENSMUSG00000117011, Adgrf1, Slc25a27, Cyp39a1, Rcan2, Runx2, ENSMUSG00000073394, Gm25008, 1600014C23Rik, ENSMUSG00000117287, Tjap1, Dnph1, Ppp2r5d, Taf8, Mdfi, Foxp4, Treml6, Treml1,
Unc5cl, Plcl2, ENSMUSG00000102744, Efhb, Adgre4, Ebi3, Stap2, Chaf1a, Catsperd, Nrtn, Alkbh7, Crb3, Cd70, Efna5, Gm49871, Twsg1, Mtcl1, Gm49937, Gm9320, Emilin2, Togaram2, Gm49923, Lclat1, Galnt14, Gm4948,
Spast, Prkd3, Gm17315, Gm37555, Gm49985, Arhgef33, Gm10190, Map4k3, ENSMUSG00000054957, Mta3, ENSMUSG00000117611, ENSMUSG00000117564, Gm19696, Slc3a1, C330024C12Rik, Ttc7, Gm15978, 0610012D04Rik, Gm30794, Epcam, Ston1, Cul2, ENSMUSG00000096528, Map3k8, 4833419F23Rik,
Gm50096, Gm50065, ENSMUSG00000117359, Mkx, ENSMUSG00000117356, Gm23350, Abhd3, 4930563E18Rik, Gm15328, 4930426D05Rik, Map3k2, Camk4, ENSMUSG00000097710, Reep5, Gm22200, Sil1, Gm50149, Snhg4, Matr3, Spata24, Gm50318, Dnajc18, Ecscr, Cxxc5, Cystm1,
Gm50199, Slc4a9, Pcdhb1, Pcdhgb7, Pcdhgc4, Gm29994, Gnpda1, ENSMUSG00000099488, Gm5820, Fgf1, Tcerg1, ENSMUSG00000099024, Commd10, ENSMUSG00000117588, ENSMUSG00000093158, Gm49975, ENSMUSG00000086600, Gm50361, 9330117O12Rik, Gm33732, Gm50366, Gramd2b, Prrc1, Ctxn3, Isoc1,
Ndst1, Camk2a, Mir6982, Slc6a7, Pdgfrb, Mir145a, Pcyox1l, Afap1l1, Sh3tc2, Wdr7, St8sia3os, Gm50352, ENSMUSG00000118101, ENSMUSG00000097907, Impa2, Tubb6, Afg3l2, ENSMUSG00000091695, Gm4402, Rab27b, Poli, Acaa2, ENSMUSG00000088689, Gm23119, ENSMUSG00000076229,
ENSMUSG00000117754, Lipg, Zbtb7c, ENSMUSG00000118294, Katnal2, ENSMUSG00000087838, Pard6g, Naa12, Txnl4a, 4930445N18Rik, Tshz1, Gm37216, Cd226, Chka, ENSMUSG00000082848, Gm50327, Gm16312, Pitpnm1, Carns1, Ppp1ca, Gm50251, Kdm2a, Lrfn4, Rce1, ENSMUSG00000117807,
Ccdc85b, Ctsw, Efemp2, Snx32, Ovol1, ENSMUSG00000117861, Mir6987, ENSMUSG00000098462, Tigd3, Capn1, Mir6988, Men1, Pygm, Rps6ka4, Fkbp2, Zfta, Rtn3, Taf6l, Lrrn4cl, Eml3, Rom1, ENSMUSG00000114220, Asrgl1, ENSMUSG00000024658, Gm50346,
Fads2, 4930524O05Rik, Slc15a3, ENSMUSG00000118027, Zp1, Ms4a15, Ms4a1, Ms4a7, Ms4a4c, Ms4a4b, Oosp1, Pfpl, Gm37997, Gm50348, Cep78, C130060C02Rik, Gna14, Anxa1, C730002L08Rik, Cemip2, ENSMUSG00000118273, Klf9, Mir1192, Pip5k1bos, ENSMUSG00000117979,
ENSMUSG00000058927, Foxd4, Dmrt1, Vldlr, D930032P07Rik, Glis3, Gm9895, Pdcd1lg2, Ermp1, Il33, Uhrf2, ENSMUSG00000118374, ENSMUSG00000114443, Sgms1os1, Fas, ENSMUSG00000098670, Ch25h, Gm26902, Ifit3b, Ifit1, Ifit1bl2, ENSMUSG00000087783, Gm25268, ENSMUSG00000089397, 1700122C19Rik,
Tbc1d12, Pdlim1, Tctn3, Entpd1, Gm46644, Mms19, Ubtd1, Hoga1, Gm6937, Golga7b, Pyroxd2, Cnnm1, Gm47936, ENSMUSG00000092250, 4933403J19Rik, Erlin1, Gm6951, Scd4, Ndufb8, 4930414N06Rik, Lbx1, ENSMUSG00000100417, Gbf1, Slc68a1, Sufu,
Borcs7, Pcgf6, Sh3pxd2a, Slk, ENSMUSG00000118369, ENSMUSG00000099746, Afap1l2, Atrnl1, Eno4, Shtn1, Slc18a2, Gm29261, Gm50440, ENSMUSG00000043623, Fam204a, Meig1, Suv39h2, Fam107b, Gm23691, Gm13175, Sephs1, Phyh, ENSMUSG00000086430, Optn, Sec61a2,
ENSMUSG00000085818, Usp6nl, ENSMUSG00000118578, ENSMUSG00000025783, Gata3un, Sfmbt2, Gm37766, Gm37975, Pter, Gm37437, Plxdc2, 4930447M23Rik, 4921504E06Rik, ENSMUSG00000081648, Hnmt, Gm38383, Arrdc1, Gm53031, Gm13387, Gm38287, Cysrt1, Grin1, Dpp7, Tmem141, Lcn6,
Camsap1, ENSMUSG00000087595, Med22, Rpl7a, Gm23969, Sardh, Brd3os, Mir7578, Brd3, Rxra, Ralgds, Gfi1b, Ak8, ENSMUSG00000048316, Slc27a4, ENSMUSG00000039798, Mir6997, ENSMUSG00000099041, Phyhd1, 9330198N18Rik, 1700001O22Rik, Mir6998, Abl1, Gm13427, Plpp7,
Prrc2b, Pomt1, ENSMUSG00000086216, Naif1, Gm37169, Pip5kl1, ENSMUSG00000075405, Ak1, Eng, Sh2d3c, Angptl2, Gm13537, Ralgps1, ENSMUSG00000052951, Gapvd1, ENSMUSG00000106994, Strbp, Dennd1a, Gm25081, ENSMUSG00000082508, Olfml2a, Gm13474, Wdr38, ENSMUSG00000085755, Qtman,
Zeb2os, ENSMUSG00000098367, ENSMUSG00000099117, Gm13470, Gm13481, Kif5c, Mmadhc, Gm13483, Tnfaip6, Rif1, Arl5a, A430018G15Rik, Nr4a2, Gm13531, ENSMUSG00000053472, ENSMUSG00000091922, ENSMUSG00000087518, Gm13590, Stk39, Bbs5, Fastkd1, Klhl23, Tlk1, Cybrd1, Slc25a12,
6430710C18Rik, Atp5mc3, Hoxd13, ENSMUSG00000086576, Nfe2l2, E030042O20Rik, Ift70a2, Fkbp7, Cerkl, Gm13686, ENSMUSG00000081801, Tfpi, Ctnnd1, ENSMUSG00000099206, Gm13715, Or5m3b, Or4c115, Ambra1, Mir6999, Mapk8ip1, ENSMUSG00000085261, 4631405J19Rik, ENSMUSG00000075020, Api5, Lrrc4c,
Gm10800, Rag1, Fjx1, Pamr1, Apip, Pdhx, Elf5, Abtb2, Caprin1, A930018P22Rik, Prrg4, Them7, Mettl15, ENSMUSG00000096764, Katnbl1, ENSMUSG00000099470, Mir674, Bmf, Ankrd63, Disp2, Ivd, Ccdc32, Spint1, Chp1, Exd1,
Oip5os1, Nusap1, Oip5, Itpka, Ltk, Ehd4, Gm52968, Cdan1, AV039307, Ttbk2, Epb42, Map1a, Sord, Slc28a2, Gm14086, Shc4, Eid1, Hdc, Itpripl1, Astl, Gm52974, ENSMUSG00000093203, Acoxl, Gm14010, Anapc1,
Mertk, Zc3h8, A730036I17Rik, Gm25703, Il1b, ENSMUSG00000086637, Snord110, Ptpra, Ddrgk1, Slc4a11, Cenpb, Spef1, Cdc25b, Smox, Erv3, Prnd, Cds2, Gpcpd1, Crls1, Gm14104, ENSMUSG00000086650, ENSMUSG00000087585, Gm36967, Jag1, Kif16bos,
Gm5535, A930019D19Rik, ENSMUSG00000086509, Foxa2, Pygb, Nanp, Tcf15, Tbc1d20, 6820408C15Rik, Zcchc3, Ttll9, Hck, Nol4l, ENSMUSG00000079001, Dnmt3b, ENSMUSG00000079000, Pxmp4, Map1lc3a, Pigu, Mir695, Trp53inp2, Dlgap4, Samhd1, Platr27, Bpi,
Gm826, Gm14221, Zhx3, Lpin3, Gm16751, Chd6, Gm45447, Gm11454, Kcnk15, Wfdc2, Pltp, Cd40, Cdh22, Gm25569, ENSMUSG00000085274, Gm14267, Prex1, ENSMUSG00000083436, ENSMUSG00000083661, ENSMUSG00000085914, Gm20431, Peds1, ENSMUSG00000087648, Atp9a, Zfp217,
ENSMUSG00000085949, Gm20490, Ankrd60, Nelfcd, Tubb1, Zfp971, Ppp1r3d, Fam217b, Gm17180, Ythdf1, Samd10, Gm17308, Zc2hc1a, Hey1, Mrps28, Fabp5, Zfand1, Mtfr1, Hltf, Cpa3, Gm29137, Mecom, Sec62, ENSMUSG00000097786, Phc3,
Gm37640, Ccdc39, ENSMUSG00000106584, Fxr1, Gm43077, Bbs7, 4930594O21Rik, Spry1, Gm42922, Gm43414, Gm5148, Gm42751, Gm43821, 1700017G19Rik, Intu, ENSMUSG00000105297, Gm40040, D3Ertd751e, Sclt1, Gm37199, Gm5103, Ndufc1, Gm38200, Setd7, Mgst2,
Gm37261, Gm38000, ENSMUSG00000102808, Gm30074, Foxo1, Gm20402, Gm2447, Frem2, Rfxap, Selenot, ENSMUSG00000105226, Med12l, Gm43570, ENSMUSG00000036381, P2ry12, Gm37589, Gm37488, Gm38326, Miso1, Schip1, ENSMUSG00000102677, Gm35584, 1110032F04Rik, Gm17641, Trim59,
Ppm1l, Gm24150, Dchs2, ENSMUSG00000103261, Sh3d19, Fcrl2, Etv3l, Pear1, Ntrk1, Crabp2, Nes, Mef2d, Cct3, Tsacc, ENSMUSG00000096792, ENSMUSG00000078684, Mir92b, Efna1, Efna4, ENSMUSG00000097004, Gm15417, Lenep, Gm8969, Gm24046, ENSMUSG00000105082,
Gm16048, Chtop, S100a4, Sprr1a, Gm43774, ENSMUSG00000084846, Mir8099-1, Sv2a, H2ac21, Gm15444, ENSMUSG00000106431, ENSMUSG00000093507, H3c13, ENSMUSG00000095580, ENSMUSG00000095260, Pias3, Acp6, Bcl9, Fmo5, Gm42821, Gm22341, Gm43121, Tent5c, ENSMUSG00000053957, Cd101,
Ptgfrn, Cd2, Gm42939, Gm42941, Dennd2c, ENSMUSG00000104973, Slc16a1, Cttnbp2nl, Rap1a, ENSMUSG00000000562, Gm53046, Cimap3, ENSMUSG00000106093, AI504432, ENSMUSG00000050179, A630076J17Rik, ENSMUSG00000106426, Gstm7, Gstm1, Gnat2, Amigo1, Atxn7l2, Gm12525, Wdr47, Vav3,
S1pr1, Gm9889, Vcam1, Gm26358, Gm29736, Gm43542, Frrs1, Ptbp2, Tlcd4, Gclm, ENSMUSG00000057359, Mir760, ENSMUSG00000105057, Gm4610, Gm42836, Gm43005, Gm42972, ENSMUSG00000105116, Gm42525, Gm43355, Neurog2, ENSMUSG00000092701, Sec24b, Col25a1, ENSMUSG00000104859,
Hadh, Cyp2u1, ENSMUSG00000097761, Mir1895, ENSMUSG00000097911, ENSMUSG00000104530, Slc9b2, Gm42822, ENSMUSG00000106439, Mir6380, Gm43088, Gm19708, Adh5, Gm43724, Kyat3, 4930519L02Rik, Gm43614, Lmo4, Gm43240, Clca4b, Syde2, Ctbs, ENSMUSG00000048652, Gm37041, Adgrl2,
ENSMUSG00000105797, Ak5, Pigk, 5730460C07Rik, Gm24395, ENSMUSG00000065463, Acadm, Erich3, Mir186, 1810013D15Rik, Cth, 2210414B05Rik, ENSMUSG00000085558, Gdf6, ENSMUSG00000084215, Ccne2, Ints8, Gem, ENSMUSG00000080663, Cpne3, Nkain3, Gm24607, ENSMUSG00000107859, 1700025O08Rik, Ndufaf4,
ENSMUSG00000046219, Gm11906, ENSMUSG00000082649, ENSMUSG00000056412, B4galt1, Mir3094, Aqp3, Ubap1, Kif24, Nudt2, Sigmar1, Galt, Il11ra1, Vcp, ENSMUSG00000096974, Sit1, Mir5120, ENSMUSG00000086211, Pax5, ENSMUSG00000093185, ENSMUSG00000085876, Ccdc180, ENSMUSG00000087383, Anp32b, Tgfbr1,
ENSMUSG00000098518, Zfp462, ENSMUSG00000087614, Rad23b, Klf4, Tmem245, Epb41l4b, Shoc1, Hsdl2, Slc31a2, Rnf183, Gm11209, Rgs3, Tmem268, Trim32, ENSMUSG00000088367, Tle1, C630043F03Rik, ENSMUSG00000087540, Cntln, Dennd4c, Hacd4, Klhl9, Gm26566, Gm12607,
ENSMUSG00000098669, Ift74, Jun, Junos, Hook1, 9530080O11Rik, Nfia, Gm12682, Gm12702, Raver2, Ak4, Gm17662, Bsnd, Gm12746, Ssbp3, Cyb5rl, Mrpl37, Lrrc42, Ift25, ENSMUSG00000083957, ENSMUSG00000083783, Zfyve9, Osbpl9, Bend5, Slc5a9,
Foxe3, Stil, Tal1, Cyp4x1, Cyp4x1os, Cyp4b1-ps2, Mknk1, Lrrc41, Uqcrh, ENSMUSG00000028700, ENSMUSG00000028698, Ipp, Ccdc17, Akr1a1, Tesk2, Dynlt4, Artn, Ermap, AU022252, Hivep3, Ctps1, Mfsd2a, ENSMUSG00000086443, ENSMUSG00000089588, Pou3f1,
ENSMUSG00000098760, Gm12915, Cdca8, Airim, Csf3r, Ago1, Phc2, Azin2, Nhsl3, Hdac1, Ptp4a2, Gm23845, Sdc3, Laptm5, Ptpru, Epb41, ENSMUSG00000070717, Oprd1, ENSMUSG00000080597, Snora16a, Snhg12, ENSMUSG00000105911, Ptafr, Xkr8, Ppp1r8,
Wdtc1, Kdf1, Zdhhc18, ENSMUSG00000085009, Dhdds, Ubxn11, Man1c1, Myom3, Srsf10, Hmgcl, C1qb, Gm23834, Cela3b, Gm13010, Alpl, Kif17, Camk2n1, Pla2g2f, Pla2g5, Rnf186, Akr7a5, Slc66a1, Mrto4, Emc1, Gm21969,
Aldh4a1, Gm13027, ENSMUSG00000086960, Arhgef10l, ENSMUSG00000095878, Padi2, Crocc, Epha2, Gm13074, Spen, Fhad1, Tmem51, Tmem51os1, Gm13062, Tnfrsf1b, Mfn2, Nppb, Tmem201, Gm13070, Gm13067, Rere, Gm13096, Hes3, Rnf207, Rpl22,
Nphp4, Megf6, Gm20421, Plch2, Prkcz, 5830444B04Rik, Atad3a, Atad3aos, Vwa1, Tmem278, Gm25982, ENSMUSG00000105800, ENSMUSG00000093279, Akap9, Gtpbp10, Adam22, Abcb1a, Abcb1b, Gm5106, Crot, ENSMUSG00000099209, Gm37153, Speer1c, Gm9758, Speer4e2,
Gm42660, Gsap, Gm43215, Fgl2, Kmt2e, Tomm7, Klhl7, Nos3, ENSMUSG00000086769, Slc4a2, Galnt11, ENSMUSG00000054116, Gm43141, Gm43610, Gm43386, Il6, Tcf23, ENSMUSG00000088514, Gm43312, Maea, Nsd2, Nicol1, 4930557J02Rik, Gm1043, Stx18,
Drd5, ENSMUSG00000107193, Fbxl5, Gm43182, Gm43181, Cd38, Gm42982, Qdpr, Gm43180, Zcchc4, Gm45495, Gm15820, Rell1, Gm43837, ENSMUSG00000093029, Fam114a1, Mir574, Ube2k, Gm43769, Rbm47, Gm26725, Gm43343, Apbb2, ENSMUSG00000085363, 4930425K10Rik,
Nipal1, Gm43717, 1700071G01Rik, Dcun1d4, Usp46, Chic2, Gm18345, Clock, Gm7467, Hopx, ENSMUSG00000087541, ENSMUSG00000085858, Gm34648, Csn3, Rufy3, Grsf1, Dck, Pf4, Mthfd2l, Parm1, Naaa, Cxcl10, Art3, Mir6415, Shroom3,
ENSMUSG00000088742, Gm19620, Abraxas1, Gm43514, Wdfy3, ENSMUSG00000106492, Ptpn13, 1700016H13Rik, Klhl8, Pkd2, Gm26519, ENSMUSG00000106438, ENSMUSG00000085771, Lrrc8d, Gm17937, Ephx4, Gm42902, 4930428O21Rik, Rpl5, Dipk1a, Gm43365, Slc26a1, Crlf2, Zfp932, ENSMUSG00000097863,
Gm15788, Pxmp2, ENSMUSG00000095178, Ttc28, Gm43118, Cryba4, Ccdc121rt3, ENSMUSG00000104576, Gm42161, Sgsm1, Cmklr1, Gm17122, Gm43335, Ssh1, Gm42913, Ung, ENSMUSG00000086302, Oasl1, Gm13822, ENSMUSG00000086054, Hnf1aos2, Acads, Pop5, Coq5, Pxn,
Mir7029, ENSMUSG00000090728, Gm13838, Pebp1, Sdsl, Oas3, Gm43069, Oas1c, Oas1b, Hectd4, Gm42917, Tmem116, Erp29, Mapkapk5, Adam1a, Gm42878, Aldh2, Gm42879, Sh2b3, Pheta1, ENSMUSG00000104719, Cux2, Tctn1, Pptc7, Fam216a,
Gpn3, Gm15846, A930024E05Rik, AI480526, 4932422M17Rik, Gm43409, Zcchc8, Kntc1, Rsrc2, Hcar1, Cdk2ap1, Gm37415, ENSMUSG00000104932, Glt1d1, Stx2, Mmp17, Sumf2, Vkorc1l1, Kctd7, Castor2, Gm15627, Mir3965, Gtf2ird1, Gm42882, ENSMUSG00000106691,
ENSMUSG00000072573, Tmem270, Gm50473, Abhd11, Gm43372, Bud23, Dnajc30, Tbl2, Gm43091, Rasa4, Cux1, ENSMUSG00000092402, 4933404O12Rik, ENSMUSG00000087244, Vgf, Ache, Gm42456, Ephb4, Tfr2, Pcolce, Gm36266, ENSMUSG00000029720, Fbxo24, Lrch4, Agfg2,
Mepce, Pilrb1, ENSMUSG00000106478, Gm43495, Azgp1, Zfp157, A430033K04Rik, Adap1, Chlsn, Elfn1, Gm43702, Eif3b, Ttyh3, ENSMUSG00000082308, Fscn1, Zfp853, Ocm, ENSMUSG00000098039, Bri3, Trrap, 4930573C15Rik, Usp12, ENSMUSG00000104845, ENSMUSG00000106899, 2210417A02Rik,
Katnal1, 8430423G03Rik, 2310047D07Rik, Alox5ap, B3glct, Brca2, ENSMUSG00000107387, Gm18222, Gng11, Pon3, Slc25a13, ENSMUSG00000093675, A430035B10Rik, Foxp2, Capza2, Wnt16, ENSMUSG00000043340, Gm42547, Fscn3, Strip2, Nrf1, Klhdc10, ENSMUSG00000086542, Mest, Lncpint,
2210408F21Rik, Gm43800, Lrguk, Slc35b4, Slc23a4, Creb3l2, Gm7492, Luc7l2, Hipk2, 1700025N23Rik, Gm25402, Braf, Tas2r138, Trbv12-1, Trbv12-2, Trbv13-2, Trbj1-1, Trbj1-2, Trbj1-3, Trbj1-4, Trbj1-5, Trbj1-6, Trbj1-7, Ephb6, Kel,
Fam131b, Gm44731, Cul1, ENSMUSG00000052241, Ezh2, Rny1, Zfp212, ENSMUSG00000093085, Gm5111, Gm45021, Zfp775, ENSMUSG00000108117, Gimap4, Igf2bp3, Pals2, Gm32479, ENSMUSG00000108236, ENSMUSG00000099068, Mir196b, Gm24355, Jazf1, ENSMUSG00000108060, Prr15, 9130019P16Rik, Plekha8,
Gm44185, Ggct, Inmt, Gprin3, Snca, Mmrn1, Ndnf, Gm31520, Gm36816, Gm25260, Gadd45a, A430010J10Rik, Il12rb2, Gm5308, Igkv11-125, Gm25436, Igkv14-111, Igkv1-108, ENSMUSG00000106187, Gm42542, Igkv13-82, Rprl1, Igkv4-58, Igkv12-44, Igkv8-21,
Igkv8-18, Igkv6-17, Igkv6-14, Igkv6-13, Igkv3-10, Igkv3-5, Igkj3, Igkj4, Igkj5, Igkc, Cd8b1, Smyd1, Polr1a, Ptcd3, Vamp5, Mat2a, Particl, Tcf7l1, Gm26640, Dnah6, Suclg1, Wbp1, Rtkn, Mthfd2, Gm43890,
Mob1a, ENSMUSG00000108780, Zfp638, Gm43920, Sfxn5, Dusp11, 4930553P18Rik, Pcyox1, Tia1, A430078I02Rik, Gm28720, Gm43936, Gm44292, Gm44152, Gm44415, Gkn3, Prokr1, Rpn1, Gata2, Kbtbd12, Mgll, Podxl2, Tpra1, Gm44204, Gm44207,
ENSMUSG00000108784, Mrps25, Gm26175, Foxp1, Gm20696, Eif4e3, Gm33201, ENSMUSG00000107558, ENSMUSG00000107989, Pdzrn3, Crbn, Itpr1, Ttll3, Rpusd3, Gm43912, Hrh1, Gm44331, Tsen2, Mir7660, Gm44206, Plxnd1, ENSMUSG00000092625, Washc2, 9530062K07Rik, Marchf8,
Gm44957, Gm44237, ENSMUSG00000107933, Cacna1c, Gm44260, Pex26, C3ar1, Clec4a1, Clec4a2, Clec4e, Vmn2r27, Ptpn6, Gm20531, Atn1, Gm45234, Lrrc23, Spsb2, Gnb3, Gpr162, Cd4, Lag3, ENSMUSG00000055818, Ptms, ENSMUSG00000065765, Iffo1,
ENSMUSG00000107368, ENSMUSG00000076327, Tspan9, Tead4, Gm44190, Rhno1, Gm44371, Pzp2, ENSMUSG00000107946, Gm15987, ENSMUSG00000098359, Gm44000, Clec2d, Cd69, Clec7a, Olr1, Klrd1, Klra1, Tas2r109, Gm43982, Gm17089, Bcl2l14, Mansc1, ENSMUSG00000108196, Cdkn1b,
Gprc5a, Gm19434, Gm44069, Erp27, Gm44013, St8sia1, Gm31108, Etnk1, ENSMUSG00000107802, Gm15687, Sspn, Tm7sf3, Med21, ENSMUSG00000107964, Ppfibp1, Gm17216, ENSMUSG00000085355, Lair1, Rdh13, Eps8l1, Gm15494, Tnni3, Gm44877, Ppp6r1, Gm44878,
Kmt5c, Tmem238, Isoc2b, Zfp784, Ccdc106, Gm20715, Zfp773, Zscan22, Mzf1, Pla2g4c, Zfp541, Slc8a2, C5ar2, Sae1, Arhgap35, Gm44589, Dact3, 9330104G04Rik, Ppp5c, Psg16, Gm44564, Gm44561, Pglyrp1, Nanos2, Dmwd,
Dmpk, Gipr, ENSMUSG00000089636, A930016O22Rik, Nkpd1, Bcam, Gm26600, Bcl3, Igsf23, Gm44651, Zfp114, ENSMUSG00000108567, Plaur, Zfp428, Rabac1, Zfp574, Dedd2, ENSMUSG00000108523, Zfp526, Erf, ENSMUSG00000108579, ENSMUSG00000108553, Erich4, B3gnt8, Numbl,
ENSMUSG00000084974, Blvrb, Dll3, Nccrp1, Mrps12, Sars2, Spint2, Dpf1, Zfp82, ENSMUSG00000108926, Zfp146, Gm5113, Tbcb, Polr2i, ENSMUSG00000109102, Kmt2b, Mir3569, Zbtb32, Gapdhs, Gm29439, Lsr, Fam187b, Mir7050, Kctd15, Cebpg,
ENSMUSG00000093153, Gpatch1, Slc7a9, Ankrd27, Rgs9bp, Zfp507, E130304I02Rik, Gm38285, Gm44883, Zfp536, ENSMUSG00000101153, Siglecg, ENSMUSG00000088439, Gm26247, Gm15517, 1700008O03Rik, Syt3, Mybpc2, Kcnc3, Rras, Dkkl1, Slc6a21, Lin7b, Kcna7, ENSMUSG00000109632,
Fgf21, Izumo1, ENSMUSG00000110357, Abcc6, Kcnc1, Tmem86a, Gm45474, Cyfip1, Rps12l1, Gm44627, Gm45054, Mtmr10, Gm45212, Nsmce3, Tjp1, Snrpa1, Chsy1, Gm44752, Lrrk1, Lysmd4, 1700112J16Rik, Pgpep1l, St8sia2, Sv2b, 1500012K07Rik,
AU020206, Mir7-2, Mfge8, Rlbp1, Mesp1, Arpin, Gm44951, Ttll13, Unc45a, Gm15880, Crtc3, Nmb, Zfp592, Adamtsl3, Gm44919, ENSMUSG00000109383, Gm45838, Gm39043, ENSMUSG00000109341, Rab38, Fzd4, Ccdc83, Prcp, Gm8309, Gm15416,
Gm44633, Gab2, ENSMUSG00000097749, Thap12, ENSMUSG00000086477, ENSMUSG00000109149, Gm44975, Gm26705, Serpinh1, Slco2b1, ENSMUSG00000108985, Rnf169, Gm37716, Gm8463, P2ry6, Mir139, ENSMUSG00000110301, Gm7027, Art5, Pgap2, Nup98, Stim1, Or52f1-ps1, Trim5, Trim30c,
Dnhd1, ENSMUSG00000081911, Tpp1, Or2ag18, Ppfibp2, Nlrp10, Lmo1, Gm44864, Nrip3, Dennd5a, Sbf2, Eif4g2, Parva, Bmal1, Btbd10, Gm45614, ENSMUSG00000109968, Cyp2r1, Insc, Sox6, Gm44652, Tmc7, Mosmo, ENSMUSG00000097343, Gm15774,
Mettl9, ENSMUSG00000053358, Hs3st2, ENSMUSG00000108351, 1700025J12Rik, 4933432K03Rik, Plk1, ENSMUSG00000086942, Gm44663, Gm45847, Gm45846, Sbk1, Il27, Mapk3, Gm21984, ENSMUSG00000108617, Dctpp1, Srcap, 1700008J07Rik, Gm44759, Gm39090, Bcl7c, Mir762, Prss36, ENSMUSG00000108437,
ENSMUSG00000108381, Cox6a2, Rgs10, Bag3, Mcmbp, ENSMUSG00000077283, Fgfr2, Tacc2, Btbd16, Plekha1, ENSMUSG00000086108, Pstk, Chst15, ENSMUSG00000108858, Gm16764, Eef1akmt2, Dock1, Mki67, Mgmt, Ebf3, Glrx3, Bnip3, Scgb1c1, C330022C24Rik, Ifitm2,
Gm45717, Pkp3, B230206H07Rik, Taldo1, Cd151, Ap2a2, Gm25416, Dusp8, ENSMUSG00000109958, Krtap5-25, Gm49369, Ctsd, Igf2, Igf2os, Kcnq1ot1, Gm23297, Tnfrsf23, Osbpl5, Cttn, Gm14376, Fgf15, Ccnd1, Insr, Gm44776, Mcemp1,
Ctxn1, ENSMUSG00000087876, Gm36956, Zfp958, Arglu1, Mir7654, Tnfsf13b, ENSMUSG00000109291, Irs2, 9530052E02Rik, ENSMUSG00000085573, Rab20, ENSMUSG00000096957, Gm45592, Spaca7b, Lamp1, Grtp1, ENSMUSG00000099338, Tfdp1, 1700029H14Rik, Rasa3, Upf3a, Coprs, Tdrp, Cln8,
Arhgef10, Gm16350, Kbtbd11, Nek3, Ckap2, Polb, Gpat4, ENSMUSG00000103925, Tcim, Adam3, ENSMUSG00000088736, Ddhd2, Gm17484, Ash2l, ENSMUSG00000087981, 2310008N11Rik, Zfp703, Gm45266, ENSMUSG00000083588, Gm26978, Mir6395, ENSMUSG00000110178, Ppp1r3b, Gm45469, Gm35520,
Lonrf1, Trmt9b, Micu3, Mir7666, Gm6329, Tlr3, Gm45542, Pdlim3, Slc25a4, Gm45479, Stox2, Neil3, ENSMUSG00000110289, ENSMUSG00000110419, Sh3rf1, Ddx60, Gm45418, Marchf1, ENSMUSG00000087266, Csgalnact1, Zfp964, Pbx4, Cilp2, Tm6sf2, Tmem161a,
Crtc1, Lrrc25, Pgpep1, Pde4c, Ano8, Plvap, Tmem221, Unc13a, Fcho1, ENSMUSG00000110473, ENSMUSG00000110685, Cyp4f18, ENSMUSG00000084610, Gm18924, Or2z9, Eps15l1, Gm45779, Slc35e1, ENSMUSG00000097000, Hmgxb4, Hmox1, Rasd2, Nr3c2, Arhgap10, ENSMUSG00000097882,
Slc10a7, Rbmxl1, Gm8077, ENSMUSG00000094594, Gypa, Smarca5, Gm9725, Inpp4b, Prkaca, Nanos3, Cacna1a, Gm50464, Calr, ENSMUSG00000087685, ENSMUSG00000003812, ENSMUSG00000092826, Rtbdn, Trir, Vps35, Orc6, Mylk3, Dnaja2, Siah1a, ENSMUSG00000074178, Cbln1,
Gm2694, Gm6658, Rbl2, Aktip, Rpgrip1l, Gm45293, ENSMUSG00000109669, Mt3, Mt1, ENSMUSG00000110524, Mir138-2, Ccl22, Ccdc102a, Kifc3, Gm45854, Csnk2a2, Hsf4, Elmo3, Fhod1, Ctcf, Psmb10, Dus2, Ddx28, Zfp90, Tango6,
Rpl10-ps2, Gm38318, Mir3108, Ist1, Phlpp2, Gm17344, Il34, ENSMUSG00000085068, Fcsk, Gm53030, ENSMUSG00000084808, Tmem231, Plcg2, Mphosph6, ENSMUSG00000074065, Usp10, ENSMUSG00000092329, 6430548M08Rik, Gm26815, Fbxo31, Banp, ENSMUSG00000091952, Zfpm1, Il17c, Gm45743,
Fanca, Def8, ENSMUSG00000088233, Drc4, Gm4342, Abcb10, Mir1967, Galnt2, Pgbd5, 2310022B05Rik, Ntpcr, Irf2bp2, Nrp1, Mir1903, Gm10715, Mir101c, Msantd4, Cfap300, Trpc6, Jrkl, 1700019J19Rik, Endod1, Gm47321, Gm47319, Fut4,
Gm23455, Gm22579, Smco4, Slc36a4, Or7e176, Shfl, Icam5, Mir1900, Gm47079, Atg4d, Tmed1, Carm1, Dock6, Ccdc159, Tmem205, Plppr2, Zfp599, Gm39307, ENSMUSG00000098940, Snx19, ENSMUSG00000111109, ENSMUSG00000097701, Gm22060, Gm38292, Gm25630,
Chek1, Robo4, Nrgn, Or8b3b, Or8g4, Or10d5, Gm48710, ENSMUSG00000111167, 4930546K05Rik, Sc5d, ENSMUSG00000087456, Tlcd5, Oaf, A030010E16Rik, Thy1, C1qtnf5, C2cd2l, Cenatac, Gm47204, Gm48719, Scn2b, Fxyd6, Bace1, Gm47544, Gm47141,
Gm47197, Ankk1, Bco2, Il18, Alg9, Pou2af3, Fdx1, Rdx, Gm47957, Acat1, Cul5, Gm16124, Rab39a, Slc35f2, ENSMUSG00000087801, Nrg4, Tmem266, Isl2, Gm17226, Scaper, Gm7435, Cimap1c, Gm47237, Sin3a, Cplx3,
Lman1l, Sema7a, Celf6, Gm49759, Myo9a, Senp8, Gm20275, 9230112J17Rik, ENSMUSG00000111180, B930092H01Rik, ENSMUSG00000074256, ENSMUSG00000111033, ENSMUSG00000088743, Cln6, Pias1, ENSMUSG00000094201, 2300009A05Rik, Gm16759, Tipin, Dis3l, Zfp609, Gm23248, Dapk2, Gm23428, Fbxl22,
Aph1b, Rab8b, Ice2, Gm18587, ENSMUSG00000086399, B230323A14Rik, Fam81a, Myo1e, Rnf111, Myzap, ENSMUSG00000104432, Gm27255, Gm36948, Gm27231, Nedd4, Prtg, Gm16551, Gm20649, ENSMUSG00000109032, 5730403I07Rik, Gm47789, Gclc, ENSMUSG00000065037, ENSMUSG00000110919, Ddx43,
ENSMUSG00000090724, Gm47430, Senp6, Myo6, Htr1b, Hmgn3, Gm29054, Lca5, Gm37307, Sh3bgrl2, ENSMUSG00000111820, Tent5a, ENSMUSG00000094179, 9330159M07Rik, Gm26611, Bcl2a1a, Morf4l1, Tbc1d2b, Gm28703, Plscr1, Plscr2, Gm15493, Paqr9, Zbtb38, C430002N11Rik,
Nmnat3, Rbp2, Gm37637, Pik3cb, ENSMUSG00000111258, Gm28586, Gm38297, Pccb, Ppp2r3a, Ryk, Gm47427, Trf, Inhca, ENSMUSG00000086296, Rad54l2, Mapkapk3, Hyal2, Gm9917, Actl11, Ip6k1, 4930535L15Rik, Mst1, Mir425, ENSMUSG00000092915, ENSMUSG00000103103,
Mir191, P4htm, Gm42638, Nradd, Mir8107, Ccdc12, Gm42470, Lrrc2, Mlh1, Epm2aip1, Gm47950, Bcl2a1c, 4930520O04Rik, Crtap, Trim71, Gm7780, Rbms3, Gm17396, Golga4, Gm45897, Ctdspl, Gm2415, Myd88, Xylb, Acvr2b,
Gm47320, ENSMUSG00000111639, Gm24044, ENSMUSG00000111498, ENSMUSG00000110730, Ss18l2, Exosc7, Zdhhc3, Lars2, Limd1, Gm47171, Gm17020, Ccr9, Cxcr6, Ccr3, Foxp3, Ccdc22, Gm36995, Tfe3, Hdac6, Suv39h1, Gm6787, Slc38a5, B630019K06Rik, Gm14862,
Rpgr, Mid1ip1, Gm14493, AA414768, Gm14636, Chst7, Slc9a7, Jade3, Araf, Syn1, Slc25a43, Lamp2, 6030498E09Rik, Gm37564, Rab33a, Firre, ENSMUSG00000086173, ENSMUSG00000087365, Zfp449, Slc9a6, Rbmx, Atp11c, Eola1, Mtm1, Cd99l2,
Cetn2, Nsdhl, Renbp, Irak1, Mir718, Mir5132, Mecp2, Flna, Rpl10, Tafazzin, Dnase1l1, Fam50a, Gm23454, Pcyt1b, Fam90a1b, Apoo, Maged1, Spin4, Arhgef9, Msn, Mir223hg, Cxcr3, Pin4, Phka1, Chic1,
Ftx, ENSMUSG00000099126, Atrx, Cysltr1, P2ry10, P2ry10b, Tasl2, Cldn34c1, Armcx3, Mir7093, Bex4, BC065397, Trap1a, Gm15012, Acsl4, Mir652, Huwe1, Hsd17b10, Gm7158, Usp51, Gja6, Gm15201, Syap1, ENSMUSG00000089471, Asb11,
Fancb, Mospd2, Gpm6b, Ofd1, Trappc2, Rab9, Gm15261, Eif2s3y, Ddx3y

Transcription factor: Ets1 (Ets proto-oncogene 1, transcription factor)
